chronic inflammatory response
Macaca mulatta, Gene Ontology annotations

Inflammation of prolonged duration (weeks or months) in which active inflammation, tissue destruction, and attempts at repair are proceeding simultaneously. Although it may follow acute inflammation, chronic inflammation frequently begins insidiously, as a low-grade, smoldering, often asymptomatic response.

Identifier: GO:0002544
Parent terms: is a inflammatory response
Child terms with annotated genes: chronic inflammatory response to antigenic stimulus (1)
Aspect: biological process
Evidence codes: IBA biological aspect of ancestor; IEA electronic annotation

Genes annotated directly (2):
- GSTCD (glutathione S-transferase C-terminal domain containing): involved in, IBA; IEA
- S100A9 (S100 calcium binding protein A9): involved in, IBA

Genes annotated directly: involved in, IEA (4):
- NXPE3 (neurexophilin and PC-esterase domain family member 3)
- SCN11A (sodium voltage-gated channel alpha subunit 11)
- VNN1 (vanin 1)
- THBS1 (thrombospondin 1)

Further genes annotated to more specific terms (1):
TNF
